# DNA biosynthetic process

Organism: Dictyostelium discoideum
Source: Gene Ontology annotations
Aspect: biological process
Evidence codes: IEA electronic annotation

The biosynthetic process resulting in the formation of DNA.

Genes annotated directly: involved in, IEA (111):
DDB_G0277521 DDB_G0267210 DDB_G0270770 DDB_G0279055 DDB_G0293964 DDB_G0291620 DDB_G0280031 DDB_G0294180 DDB_G0286547 DDB_G0293350 DDB_G0291964 DDB_G0273761 DDB_G0276197 DDB_G0268580 DDB_G0293490 DDB_G0281941 DDB_G0270650 lig1 DDB_G0292338 DDB_G0292796 DDB_G0270954 DDB_G0285317 DDB_G0285835 DDB_G0267356 DDB_G0277711
DDB_G0271452 DDB_G0282753 DDB_G0267362 DDB_G0286823 DDB_G0279389 DDB_G0269098 DDB_G0271018 DDB_G0276313 DDB_G0276387 DDB_G0276981 DDB_G0272400 DDB_G0274837 DDB_G0273879 DDB_G0289107 DDB_G0280011 DDB_G0268944 DDB_G0293818 DDB_G0270458 DDB_G0292060 DDB_G0291940 DDB_G0294346 DDB_G0270886 DDB_G0269266 DDB_G0293764 DDB_G0281297
DDB_G0294236 DDB_G0275943 lig3 DDB_G0267326 DDB_G0294338 DDB_G0277365 DDB_G0287447 DDB_G0281491 DDB_G0283189 DDB_G0282797 DDB_G0267240 DDB_G0282679 DDB_G0292372 DDB_G0270852 DDB_G0291878 DDB_G0291223 DDB_G0293630 DDB_G0289805 polB DDB_G0285305 DDB_G0292452 DDB_G0291884 DDB_G0275221 DDB_G0268524 DDB_G0268340
DDB_G0285089 DDB_G0285325 DDB_G0267366 DDB_G0268508 DDB_G0270950 DDB_G0268608 polA DDB_G0281535 DDB_G0267212 lig4 DDB_G0269036 DDB_G0267780 DDB_G0267338 DDB_G0292260 DDB_G0291958 DDB_G0279127 DDB_G0276983 DDB_G0279691 polD2 DDB_G0274753 DDB_G0270860 DDB_G0276171 DDB_G0293152 polD1 DDB_G0273327
DDB_G0273345 DDB_G0269056 DDB_G0270464 DDB_G0285841 DDB_G0280521 DDB_G0267304 DDB_G0294320 DDB_G0281455 DDB_G0272290 DDB_G0270792 DDB_G0267342

Further genes annotated to more specific terms (14):
- DDB_G0269072 (hypothetical protein)
- DDB_G0272158 (hypothetical protein)
- DDB_G0276867 (proliferating cell nuclear antigen family protein)
- DDB_G0278367 (hypothetical protein)
- DDB_G0287149 (UMUC-like DNA-repair protein)
- DDB_G0293918 (hypothetical protein)
- DDB_G0294609 (hypothetical protein)
- nola1 (Gar1 family protein)
- nola4 (DKCLD domain-containing protein)
- pcna (proliferating cell nuclear antigen)
- polA1 (DNA polymerase alpha catalytic subunit)
- polZ (DNA polymerase zeta catalytic subunit)
- rad50 (DNA recombination/repair protein)
- rfa1 (OB fold-containing protein, nucleic acid binding)

Identifier: GO:0071897
Synonyms: DNA anabolism; DNA biosynthesis; DNA formation; DNA synthesis
Parent terms: is a DNA metabolic process; is a nucleic acid biosynthetic process
Child terms with annotated genes: DNA synthesis involved in DNA repair (3); RNA-templated DNA biosynthetic process (106); DNA synthesis involved in DNA replication (6)
